GO0006367 transcription initiation from rna polymerase ii promoter
Mus musculus, miEAA, miRWalk GO mature

microRNAs (10):
mmu-miR-146a-5p, mmu-miR-17-5p, mmu-miR-181a-5p, mmu-miR-190a-5p, mmu-miR-208a-3p, mmu-miR-26a-5p, mmu-miR-30e-5p, mmu-miR-324-3p, mmu-miR-340-5p, mmu-miR-7b-5p
